Organism: Saccharomyces cerevisiae S288C
Source: Saccharomyces Genome Database phenotype annotations

Genes whose perturbation gives this phenotype (1):
- GLR1 (glutathione-disulfide reductase GLR1): null, classical genetics, cultures treated with powdery (20 mM) or colloidal elemental PMID:21474441

Phenotype: chemical compound accumulation: decreased (sulfide(2-))
Parent terms: is a chemical compound accumulation: decreased
